Gene set: Cul5-RING Ubiquitin Ligase Complex (GO:0031466)
Species: Homo sapiens
Database: Enrichr library GO Cellular Component 2026
Set type: genes annotated to a Gene Ontology cellular component
Resource: http://www.geneontology.org/

Genes (19):
- PCMTD1 (protein-L-isoaspartate (D-aspartate) O-methyltransferase domain containing 1)
- SOCS2 (suppressor of cytokine signaling 2)
- ASB4 (ankyrin repeat and SOCS box containing 4)
- ASB9 (ankyrin repeat and SOCS box containing 9)
- ASB11 (ankyrin repeat and SOCS box containing 11)
- KLHDC1 (kelch domain containing 1)
- CUL5 (cullin 5)
- SPSB3 (splA/ryanodine receptor domain and SOCS box containing 3)
- LRRC58 (leucine rich repeat containing 58)
- RBX1 (ring-box 1)
- RNF7 (ring finger protein 7)
- RAB40C (RAB40C, member RAS oncogene family)
- ANKRD9 (ankyrin repeat domain 9)
- ELOC (elongin C)
- SOCS7 (suppressor of cytokine signaling 7)
- RAB40A (RAB40A, member RAS oncogene family)
- ARIH2 (ariadne RBR E3 ubiquitin protein ligase 2)
- ELOB (elongin B)
- ASB7 (ankyrin repeat and SOCS box containing 7)
